# histone deacetylase activity, NAD-dependent

Organism: Bos taurus
Source: Gene Ontology annotations
Aspect: molecular function
Evidence codes: IBA biological aspect of ancestor; IEA electronic annotation

Catalysis of the reaction: N(6)-acetyl-L-lysyl-[histone] + NAD+ + H2O = L-lysyl-[protein] + 2''-O-acetyl-ADP-D-ribose + nicotinamide. This reaction transfers an acetyl group from a histone to NAD, producing nicotinamide.

Genes annotated directly (5):
- SIRT2 (sirtuin 2): enables, IBA; IEA
- SIRT6 (sirtuin 6): enables, IEA
- SIRT1 (sirtuin 1): enables, IEA
- SIRT3 (sirtuin 3): enables, IEA; IBA
- SIRT5 (sirtuin 5): enables, IBA

Further genes annotated to more specific terms (1):
SIRT7

Identifier: GO:0017136
Synonyms: NAD-dependent histone deacetylase activity; NAD-dependent histone lysine deacetylase activity
Parent terms: is a histone deacetylase activity; is a NAD-dependent protein lysine deacetylase activity
Child terms with annotated genes: histone H3K14 deacetylase activity, NAD-dependent (1); histone H3K9 deacetylase activity, NAD-dependent (2); histone H4K16 deacetylase activity, NAD-dependent (2); histone H3K18 deacetylase activity, NAD-dependent (2); histone H3K56 deacetylase activity, NAD-dependent (1)
